protein kinase activator activity
Candida parapsilosis CDC317, Gene Ontology annotations

Binds to and increases the activity of a protein kinase, an enzyme which phosphorylates a protein.

Identifier: GO:0030295
Parent terms: is a kinase activator activity; is a protein kinase regulator activity
Child terms with annotated genes: protein serine/threonine kinase activator activity (8)
Aspect: molecular function
Evidence codes: IEA electronic annotation

Genes annotated directly (3):
- DBF4 (protein serine/threonine kinase activating protein): enables, IEA
- GCN1 (Gcn1p): enables, IEA
- MOB1 (Mob1p): enables, IEA

Further genes annotated to more specific terms (8):
CDC42 CKB2 CKS1 CLB2 CPAR2_106810 CPAR2_107170 RHB1 TFB3
